microRNA set: cellular response to leucine starvation (GO:1990253)
Species: Homo sapiens
Database: miEAA, GO Annotations indirect mature

microRNAs (389):
hsa-let-7a-5p, hsa-let-7b-5p, hsa-let-7c-3p, hsa-let-7c-5p, hsa-let-7f-2-3p, hsa-miR-100-5p, hsa-miR-101-3p, hsa-miR-106a-3p, hsa-miR-106a-5p, hsa-miR-106b-5p, hsa-miR-1184, hsa-miR-1185-1-3p, hsa-miR-1185-2-3p, hsa-miR-1205, hsa-miR-1207-5p, hsa-miR-1226-3p, hsa-miR-1229-3p, hsa-miR-124-3p, hsa-miR-1243, hsa-miR-1245b-3p, hsa-miR-1249-5p, hsa-miR-1253, hsa-miR-1257, hsa-miR-125a-5p, hsa-miR-125b-2-3p,
hsa-miR-1262, hsa-miR-1271-5p, hsa-miR-1279, hsa-miR-128-3p, hsa-miR-1283, hsa-miR-129-5p, hsa-miR-1293, hsa-miR-1296-3p, hsa-miR-1299, hsa-miR-1301-3p, hsa-miR-1303, hsa-miR-130a-3p, hsa-miR-130a-5p, hsa-miR-130b-3p, hsa-miR-1321, hsa-miR-133a-3p, hsa-miR-133b, hsa-miR-1343-3p, hsa-miR-143-5p, hsa-miR-144-3p, hsa-miR-145-5p, hsa-miR-1468-3p, hsa-miR-148a-3p, hsa-miR-148b-3p, hsa-miR-149-3p,
hsa-miR-149-5p, hsa-miR-152-3p, hsa-miR-154-5p, hsa-miR-155-5p, hsa-miR-15a-5p, hsa-miR-16-5p, hsa-miR-17-3p, hsa-miR-17-5p, hsa-miR-181b-5p, hsa-miR-182-5p, hsa-miR-1825, hsa-miR-1827, hsa-miR-183-5p, hsa-miR-185-5p, hsa-miR-186-5p, hsa-miR-18a-3p, hsa-miR-1909-3p, hsa-miR-1910-3p, hsa-miR-192-5p, hsa-miR-193a-5p, hsa-miR-193b-3p, hsa-miR-193b-5p, hsa-miR-196b-5p, hsa-miR-197-3p, hsa-miR-199a-3p,
hsa-miR-199a-5p, hsa-miR-199b-5p, hsa-miR-19a-3p, hsa-miR-19b-3p, hsa-miR-200b-3p, hsa-miR-200c-3p, hsa-miR-202-5p, hsa-miR-203b-3p, hsa-miR-204-3p, hsa-miR-205-3p, hsa-miR-2053, hsa-miR-208a-3p, hsa-miR-208b-3p, hsa-miR-20a-5p, hsa-miR-20b-5p, hsa-miR-21-5p, hsa-miR-214-3p, hsa-miR-215-5p, hsa-miR-218-2-3p, hsa-miR-218-5p, hsa-miR-219a-1-3p, hsa-miR-219a-2-3p, hsa-miR-219b-3p, hsa-miR-221-3p, hsa-miR-221-5p,
hsa-miR-222-3p, hsa-miR-223-3p, hsa-miR-224-5p, hsa-miR-23a-3p, hsa-miR-23b-3p, hsa-miR-23c, hsa-miR-24-3p, hsa-miR-2467-3p, hsa-miR-25-3p, hsa-miR-26b-5p, hsa-miR-297, hsa-miR-301a-3p, hsa-miR-301b-3p, hsa-miR-30b-5p, hsa-miR-31-5p, hsa-miR-3135a, hsa-miR-3143, hsa-miR-3144-5p, hsa-miR-3148, hsa-miR-3152-3p, hsa-miR-3153, hsa-miR-3155a, hsa-miR-3155b, hsa-miR-3158-5p, hsa-miR-3159,
hsa-miR-3163, hsa-miR-3173-3p, hsa-miR-3188, hsa-miR-3191-3p, hsa-miR-32-5p, hsa-miR-3202, hsa-miR-323a-3p, hsa-miR-328-3p, hsa-miR-331-3p, hsa-miR-335-5p, hsa-miR-337-3p, hsa-miR-33a-3p, hsa-miR-340-5p, hsa-miR-342-3p, hsa-miR-34a-5p, hsa-miR-34c-5p, hsa-miR-3609, hsa-miR-3612, hsa-miR-3613-3p, hsa-miR-3616-3p, hsa-miR-3617-5p, hsa-miR-363-3p, hsa-miR-3654, hsa-miR-3657, hsa-miR-3658,
hsa-miR-3660, hsa-miR-3663-5p, hsa-miR-3666, hsa-miR-3668, hsa-miR-367-3p, hsa-miR-3680-3p, hsa-miR-3680-5p, hsa-miR-3685, hsa-miR-3688-5p, hsa-miR-371a-5p, hsa-miR-371b-5p, hsa-miR-372-5p, hsa-miR-373-3p, hsa-miR-373-5p, hsa-miR-374a-5p, hsa-miR-374b-5p, hsa-miR-374c-5p, hsa-miR-375-3p, hsa-miR-377-3p, hsa-miR-377-5p, hsa-miR-378a-5p, hsa-miR-384, hsa-miR-3908, hsa-miR-3912-5p, hsa-miR-3915,
hsa-miR-3924, hsa-miR-3927-5p, hsa-miR-3928-3p, hsa-miR-3942-3p, hsa-miR-3942-5p, hsa-miR-409-3p, hsa-miR-411-5p, hsa-miR-423-3p, hsa-miR-425-3p, hsa-miR-4252, hsa-miR-4257, hsa-miR-4265, hsa-miR-4266, hsa-miR-4271, hsa-miR-4276, hsa-miR-4277, hsa-miR-4281, hsa-miR-4282, hsa-miR-429, hsa-miR-4295, hsa-miR-4296, hsa-miR-431-5p, hsa-miR-4311, hsa-miR-4317, hsa-miR-4322,
hsa-miR-4330, hsa-miR-4423-5p, hsa-miR-4436b-5p, hsa-miR-4455, hsa-miR-4464, hsa-miR-4474-3p, hsa-miR-4476, hsa-miR-4491, hsa-miR-4499, hsa-miR-449a, hsa-miR-449b-5p, hsa-miR-4503, hsa-miR-450b-5p, hsa-miR-4514, hsa-miR-4519, hsa-miR-4526, hsa-miR-4533, hsa-miR-454-3p, hsa-miR-4652-5p, hsa-miR-4657, hsa-miR-4660, hsa-miR-4669, hsa-miR-4672, hsa-miR-4692, hsa-miR-4695-5p,
hsa-miR-4697-3p, hsa-miR-4701-3p, hsa-miR-4703-5p, hsa-miR-4712-3p, hsa-miR-4716-3p, hsa-miR-4716-5p, hsa-miR-4725-3p, hsa-miR-4725-5p, hsa-miR-4728-5p, hsa-miR-4731-3p, hsa-miR-4732-3p, hsa-miR-4739, hsa-miR-4747-5p, hsa-miR-4748, hsa-miR-4756-5p, hsa-miR-4761-3p, hsa-miR-4763-3p, hsa-miR-4766-3p, hsa-miR-4779, hsa-miR-4781-3p, hsa-miR-4790-3p, hsa-miR-4793-3p, hsa-miR-4796-3p, hsa-miR-4801, hsa-miR-483-5p,
hsa-miR-484, hsa-miR-491-5p, hsa-miR-494-3p, hsa-miR-496, hsa-miR-497-5p, hsa-miR-499a-5p, hsa-miR-499b-5p, hsa-miR-501-3p, hsa-miR-502-3p, hsa-miR-5047, hsa-miR-507, hsa-miR-508-5p, hsa-miR-5093, hsa-miR-5100, hsa-miR-511-5p, hsa-miR-513b-3p, hsa-miR-5190, hsa-miR-5191, hsa-miR-5195-3p, hsa-miR-5196-5p, hsa-miR-5197-5p, hsa-miR-519a-3p, hsa-miR-519b-3p, hsa-miR-519c-3p, hsa-miR-519d-3p,
hsa-miR-520c-3p, hsa-miR-526b-3p, hsa-miR-539-5p, hsa-miR-542-3p, hsa-miR-548ah-5p, hsa-miR-548aj-5p, hsa-miR-548au-3p, hsa-miR-548aw, hsa-miR-548az-5p, hsa-miR-548e-5p, hsa-miR-548f-5p, hsa-miR-548g-5p, hsa-miR-548t-5p, hsa-miR-548x-5p, hsa-miR-557, hsa-miR-5587-5p, hsa-miR-5589-3p, hsa-miR-561-3p, hsa-miR-561-5p, hsa-miR-567, hsa-miR-569, hsa-miR-5693, hsa-miR-5697, hsa-miR-576-3p, hsa-miR-581,
hsa-miR-584-5p, hsa-miR-590-3p, hsa-miR-592, hsa-miR-606, hsa-miR-6124, hsa-miR-6128, hsa-miR-6131, hsa-miR-616-5p, hsa-miR-622, hsa-miR-625-5p, hsa-miR-641, hsa-miR-644a, hsa-miR-650, hsa-miR-6501-3p, hsa-miR-6501-5p, hsa-miR-6504-3p, hsa-miR-6509-3p, hsa-miR-651-3p, hsa-miR-6510-5p, hsa-miR-6511a-5p, hsa-miR-6512-3p, hsa-miR-6515-5p, hsa-miR-6516-3p, hsa-miR-655-3p, hsa-miR-665,
hsa-miR-6720-5p, hsa-miR-6721-5p, hsa-miR-6722-3p, hsa-miR-6733-5p, hsa-miR-6736-5p, hsa-miR-6739-5p, hsa-miR-6768-5p, hsa-miR-6771-5p, hsa-miR-6780b-5p, hsa-miR-6783-3p, hsa-miR-6783-5p, hsa-miR-6785-5p, hsa-miR-6789-3p, hsa-miR-6792-5p, hsa-miR-6794-5p, hsa-miR-6797-5p, hsa-miR-6798-5p, hsa-miR-6800-5p, hsa-miR-6801-5p, hsa-miR-6804-5p, hsa-miR-6806-5p, hsa-miR-6808-5p, hsa-miR-6809-5p, hsa-miR-6810-5p, hsa-miR-6815-3p,
hsa-miR-6830-5p, hsa-miR-6832-5p, hsa-miR-6843-3p, hsa-miR-6847-5p, hsa-miR-6848-3p, hsa-miR-6849-3p, hsa-miR-6856-3p, hsa-miR-6868-5p, hsa-miR-6869-5p, hsa-miR-6876-5p, hsa-miR-6883-5p, hsa-miR-6891-5p, hsa-miR-6893-5p, hsa-miR-744-3p, hsa-miR-744-5p, hsa-miR-758-5p, hsa-miR-766-3p, hsa-miR-766-5p, hsa-miR-7703, hsa-miR-7847-3p, hsa-miR-7849-3p, hsa-miR-7852-3p, hsa-miR-7856-5p, hsa-miR-7973, hsa-miR-8068,
hsa-miR-8073, hsa-miR-8084, hsa-miR-873-3p, hsa-miR-875-3p, hsa-miR-877-5p, hsa-miR-888-3p, hsa-miR-891a-3p, hsa-miR-92a-3p, hsa-miR-92b-3p, hsa-miR-93-5p, hsa-miR-940, hsa-miR-96-5p, hsa-miR-99a-5p, hsa-miR-99b-5p
